Organism: Homo sapiens
Source: Harmonizome dataset DISEASES Text-mining Gene-Disease Association Evidence Scores
Set type: disease
Association: gene-disease associations from automated text-mining of biomedical literature
Measurement: association by text-mining

Genes (73):
- NPHS1 (NPHS1 adhesion molecule, nephrin)
- NPHS2 (NPHS2 stomatin family member, podocin)
- KIRREL1 (kirre like nephrin family adhesion molecule 1)
- CD2AP (CD2 associated protein)
- ACTN4 (actinin alpha 4)
- WT1 (WT1 transcription factor)
- KIRREL2 (kirre like nephrin family adhesion molecule 2)
- KIRREL3 (kirre like nephrin family adhesion molecule 3)
- PLCE1 (phospholipase C epsilon 1)
- TNS2 (tensin 2)
- TRPC6 (transient receptor potential cation channel subfamily C member 6)
- SYNPO (synaptopodin)
- PTPRO (protein tyrosine phosphatase receptor type O)
- ITGA3 (integrin subunit alpha 3)
- TJP1 (tight junction protein 1)
- AFP (alpha fetoprotein)
- MAGI2 (membrane associated guanylate kinase, WW and PDZ domain containing 2)
- SDC2 (syndecan 2)
- ALB (albumin)
- STOM (stomatin)
- PTPRU (protein tyrosine phosphatase receptor type U)
- LAMB1 (laminin subunit beta 1)
- TNC (tenascin C)
- ARHGEF19 (Rho guanine nucleotide exchange factor 19)
- EFNB1 (ephrin B1)
- CMAS (cytidine monophosphate N-acetylneuraminic acid synthetase)
- CASK (calcium/calmodulin dependent serine protein kinase)
- LAMA5 (laminin subunit alpha 5)
- RARA (retinoic acid receptor alpha)
- PDSS2 (decaprenyl diphosphate synthase subunit 2)
- NID1 (nidogen 1)
- COQ2 (coenzyme Q2, polyprenyltransferase)
- SMARCAL1 (SNF2 related chromatin remodeling annealing helicase 1)
- GPC5 (glypican 5)
- INF2 (inverted formin 2)
- PKD2 (polycystin 2, transient receptor potential cation channel)
- COL4A3 (collagen type IV alpha 3 chain)
- CA10 (carbonic anhydrase 10 (inactive))
- SPTBN1 (spectrin beta, non-erythrocytic 1)
- MOGS (mannosyl-oligosaccharide glucosidase)
- CD14 (CD14 molecule)
- ILK (integrin linked kinase)
- SPTAN1 (spectrin alpha, non-erythrocytic 1)
- COL4A5 (collagen type IV alpha 5 chain)
- TREH (trehalase)
- TF (transferrin)
- COL5A1 (collagen type V alpha 1 chain)
- APLP1 (amyloid beta precursor like protein 1)
- IQGAP1 (IQ motif containing GTPase activating protein 1)
- ACE (angiotensin I converting enzyme)
- PPOX (protoporphyrinogen oxidase)
- FAT1 (FAT atypical cadherin 1)
- LAMC2 (laminin subunit gamma 2)
- PSAP (prosaposin)
- PAEP (progestagen associated endometrial protein)
- TREX1 (three prime repair exonuclease 1)
- TRPC3 (transient receptor potential cation channel subfamily C member 3)
- ARHGDIA (Rho GDP dissociation inhibitor alpha)
- CUBN (cubilin)
- COL4A4 (collagen type IV alpha 4 chain)
- PAX2 (paired box 2)
- SLC26A3 (solute carrier family 26 member 3)
- CD151 (CD151 molecule (Raph blood group))
- ARRB2 (arrestin beta 2)
- FN1 (fibronectin 1)
- LMX1B (LIM homeobox transcription factor 1 beta)
- CTNND1 (catenin delta 1)
- SEBOX (SEBOX homeobox)
- CD79A (CD79a molecule)
- CANX (calnexin)
- ITGB1 (integrin subunit beta 1)
- LAMB2 (laminin subunit beta 2)
- IGF2R (insulin like growth factor 2 receptor)

Gene set: familial nephrotic syndrome
